Organism: Rattus norvegicus
Source: Rat Genome Database disease ontology annotations
Evidence codes: ISO sequence orthology

Genes annotated directly (1):
- Ifng (interferon gamma): ISO PMID:10227812

Further genes annotated to more specific terms (6):
Cfh, Col2a1, Il10, Il2, Il6, RT1-CE13

Disease: choroiditis
Inflammation of the choroid.
Identifier: DOID:11406
Parent terms: is a posterior uveitis; is a choroid disease
Child terms with annotated genes: chorioretinitis (5); Multifocal Choroiditis (1)
